Organism: Caenorhabditis elegans
Source: Alliance of Genome Resources disease annotations
Evidence codes: IEA electronic annotation

Associated genes (14):
- asp-1 (Aspartic protease 1): marker via orthology, IEA based on REN (Hsa)
- asp-12 (Peptidase A1 domain-containing protein): marker via orthology, IEA based on REN (Hsa)
- asp-15 (Peptidase A1 domain-containing protein): marker via orthology, IEA based on REN (Hsa)
- asp-16 (Peptidase A1 domain-containing protein): marker via orthology, IEA based on REN (Hsa)
- asp-17 (Aspartic protease 17): marker via orthology, IEA based on REN (Hsa)
- asp-18 (Peptidase A1 domain-containing protein): marker via orthology, IEA based on REN (Hsa)
- asp-3 (Aspartic protease 3): marker via orthology, IEA based on REN (Hsa)
- asp-4 (Aspartic protease 4): marker via orthology, IEA based on REN (Hsa)
- asp-5 (Peptidase A1 domain-containing protein): marker via orthology, IEA based on REN (Hsa)
- asp-7 (Peptidase A1 domain-containing protein): marker via orthology, IEA based on REN (Hsa)
- cyp-44A1 (putative cytochrome P450 CYP44): implicated via orthology, IEA based on CYP11A1 (Hsa)
- emb-8 (NADPH--cytochrome P450 reductase): implicated via orthology, IEA based on POR (Hsa)
- pole-1 (DNA polymerase epsilon catalytic subunit): implicated via orthology, IEA based on POLE (Hsa)
- strl-1 (START domain-containing protein;Steroidogenic acute regulatory-like protein 1): implicated via orthology, IEA based on STAR (Hsa); IEA based on STAR (Hsa), Star (Mmu)

Disease: congenital adrenal hyperplasia
A steroid inherited metabolic disorder that is characterized by adrenal insufficiency and variable degrees of hyper or hypo androgyny manifestations resulting from steroidogenic enzyme deficiency.
Identifier: DOID:0050811
Synonyms: adrenal hypoplasia congenita; congenital adrenal hyperplasias
Parent terms: is a physical disorder; is a steroid inherited metabolic disorder; is a Adrenogenital Syndrome; is a adrenal gland disease
